abnormal cranial flexure morphology
Mus musculus (genes given as human orthologs), Harmonizome dataset MPO Gene-Phenotype Associations

any structural anomaly or absence of the sharp, ventrally concave bend in the developing midbrain of the embryo (Mammalian Phenotype Ontology, MP_0004203)

Link: http://www.informatics.jax.org/searches/Phat.cgi?id=MP:0004203
Set type: phenotype
Association: gene-phenotype associations from phenotyping studies of knockout mice
Measurement: association by various assays depending on phenotype

Genes (7):
- WNT1 (Wnt family member 1)
- ERBB3 (erb-b2 receptor tyrosine kinase 3)
- IFT57 (intraflagellar transport 57)
- C2CD3 (C2 domain containing 3 centriole elongation regulator)
- IFT88 (intraflagellar transport 88)
- INTU (inturned planar cell polarity protein)
- REST (RE1 silencing transcription factor)
